# positive regulation of endothelial cell chemotaxis by VEGF-activated vascular endothelial growth factor receptor signaling pathway (GO:0038033)

Organism: Mus musculus
Source: miEAA, GO Annotations indirect mature

microRNAs (22):
mmu-miR-106a-5p mmu-miR-126a-3p mmu-miR-146a-5p mmu-miR-150-5p mmu-miR-15a-5p mmu-miR-16-5p mmu-miR-17-3p mmu-miR-17-5p mmu-miR-20a-5p mmu-miR-20b-5p mmu-miR-29b-3p mmu-miR-31-5p mmu-miR-329-3p mmu-miR-340-5p mmu-miR-34b-5p mmu-miR-362-3p mmu-miR-381-3p mmu-miR-466f-3p mmu-miR-466i-3p mmu-miR-499-5p mmu-miR-539-3p mmu-miR-93-5p
